Transcription factor: PBX3 (PBX homeobox 3)
Species: Homo sapiens
Database: ChEA3 tissue library, other lower GI
Content: genes co-expressed with the factor in samples of this tissue

Co-expressed genes (300):
CDON, FSTL1, MEIS2, ZNF521, ZFHX4, FIBIN, MEST, LAMA4, PDE1A, MPDZ, DRP2, AKAP12, SGCD, MEOX2, NRP2, PHLDB2, ROBO1, FZD7, COL5A2, KCNT2, FAT4, JAM3, FBN1, CXCL12, ANOS1,
ASPN, PDE5A, SLIT2, SEMA3A, NRK, KLHL4, MAB21L2, ZEB2, PKIA, PRSS35, CHRM2, SGCE, FOXP2, BNC2, MYO1B, GPC6, PTGER3, JCAD, PTPRD, KCNA1, PDZRN4, DACT1, PJA1, MSRB3, SLITRK3,
DCLK2, GFRA1, ZNF804A, DLC1, CNN3, BCHE, GAB1, PLXDC2, COL14A1, LRRN3, CDK14, ANKRD50, PCDH18, SORCS3, CDK6, GUCY1A1, FZD4, COLEC10, ANK2, MYLK, DPYSL3, CNTN6, TP53BP2, GPC3, PBX1,
NR3C1, LRCH1, PCDH9, BNC1, FMNL3, EML1, LRRC17, SOX11, PIEZO2, CPE, KCTD20, SEMA3D, FOXF1, TUSC3, SORBS1, GPRASP2, KANK4, TMEM47, KIAA0408, PPP1R12B, CDH19, PDGFD, HMGA2, IRAG1, ANKMY2,
ATRNL1, TMOD2, CORO1C, TENM3, TSPAN2, KCTD12, SH3GL3, ST6GALNAC3, SLC5A7, CACNA1C, RBFOX2, PRKG1, NTM, APC, DSE, RTL9, PALM2AKAP2, TENM1, CTNNA3, FHL1, MN1, RP11-648L3.1, GLI3, PANX1, CLMP,
ADGRL2, IL1RAPL1, FAT1, MDFIC, TMEM131L, PFN2, ARHGAP31, PLS3, HS3ST5, RBMS3, AC013264.1, ADGRB3, STOX2, MBOAT2, DMD, MAPK1, PNMA1, ADGRL3, WASF3, FERMT2, SNRPGP12, FCHSD2, CCDC136, KITLG, CKAP5,
PLAG1, OGN, ITGB1BP2, IPO5, ANO6, TMEM178B, POSTN, ESYT2, TRIO, C7, PDE1C, IGFBPL1, PLSCR4, PDE3B, GNB4, DCLK1, CCDC88A, MPZL1, ZDBF2, TCF21, TAGLN3, GUCY1B1, C3orf70, EIF4B, IGDCC4,
MYT1, NCAM2, TMEFF2, FAT3, AKT3, DUSP10, PTGFRN, LHFPL2, SVEP1, MTCL1, ZNF518B, MESTP3, KLF12, EEIG2, EDIL3, DOCK1, MAPRE2, ROBO2, NXPH2, PEG10, KLHL10, RGMB, IGF2BP1, EXT2, GAS7,
SLITRK1, KIDINS220, SPTBN1, PLOD2, PGM5, RIMS3, MYH10, PPP1R3C, PSG7, TSPYL5, KIF13A, C1QTNF3, NECTIN3, NHSL2, PRKAR2B, CBL, SCRN1, PLP1, TBC1D1, TMTC2, MCMBP, ASCL1, AGTR1, NUDT4, CTD-2265D6.2,
GPR17, VCL, NIPAL4, TGFBR3, DIP2C, ZNF354B, NELL1, TNS3, COLEC12, CAND1, GSK3B, IQCJ, IRF2BP2, HNRNPA1P29, FGFR1, RP11-21G15.1, KLHL23, FAM110B, KCNH7, RAB9B, ZBTB39, RAPGEF2, PARD3B, SCHIP1, ASAP2,
EXOC2, FAM168B, SH3D19, KLHL29, TMEM248, FILIP1L, GNG2, MAP2K4, MTRNR2L11, RNF112, COL13A1, IGF2BP2, PCP4L1, MXRA5, CAMSAP1, ITPR1, CNTNAP3B, INPP5F, RP11-466H18.1, ZIK1, C1orf198, HADHAP1, CTNNB1, KCNS3, TNS1,
MANBA, SEPTIN8, CDC42BPA, SH3BGRL, RTL3, STK32B, DPYSL2, POGK, LAMC1, ADD3, LRRC55, FKBP9, APP, RSPO2, KLHL15, CCN4, PDZRN3, INA, YWHAQ, TNMD, RHOBTB1, NCAM1, TAB2, VEZF1, FNBP1
